CTD Gene-Disease Associations
Organism: Homo sapiens
Source: Harmonizome
Disease-gene interactions from manually curated literature

PGAM2 (Dimauro disease)
ALK, FAM234B, ZNF552 (Inflammatory Breast Neoplasms)
AHR (Nystagmus, Congenital)
GJA8 (Cataract microcornea syndrome)
TPM2 (ARTHROGRYPOSIS, DISTAL, TYPE 1A)
MRX23 (Mental Retardation, X-Linked 23)
PCSK1 (BODY MASS INDEX QUANTITATIVE TRAIT LOCUS 12)
DCLRE1C, RAG2, RAG1 (Reticuloendotheliosis, familial, with eosinophilia)
SMAD4, PTEN, BMPR1A (Juvenile polyposis syndrome; An autosomal dominant disease that is characterized by predisposition to hamartomatous benign polyps in the gastrointestinal tract, specifically in the stomach, small intestine, colon, and rectum. (Human Disease Ontology, DOID_0050787))
NLRC4 (Hereditary Autoinflammatory Diseases)
CARD9 (CANDIDIASIS, FAMILIAL, 2)
TEK (Venous Malformations, Multiple Cutaneous and Mucosal)
NBN (Nijmegen Breakage Syndrome; OMIM mapping confirmed by DO. [SN]. (Human Disease Ontology, DOID_7400))
ZC4H2 (Miles-Carpenter x-linked mental retardation syndrome)
PJVK (Deafness, Autosomal Recessive 59)
CEL (Maturity-Onset Diabetes of the Young, Type 8, with Exocrine Dysfunction)
REEP1 (Spastic Paraplegia 31, Autosomal Dominant)
CMD1H (Idiopathic dilation cardiomyopathy)
CYP2D6 (Drug Metabolism, Poor, CYP2D6-Related)
G6PC1 (Hepatorenal form of glycogen storage disease)
DPM1 (Congenital disorder of glycosylation type 1E)
CEP290 (Leber Congenital Amaurosis 10)
HNF1A (Maturity-Onset Diabetes of the Young, Type 3)
HSF4 (Cataract, zonular)
GRDX (GRAVES DISEASE, SUSCEPTIBILITY TO, X-LINKED 1)
DYM (Smith-McCort Dysplasia; An osteochondrodysplasia characterized by short limbs and a short trunk with a barrel-shaped chest and caused_by homozygous or compound heterozygous mutation in the DYM gene on chromosome 18q. (Human Disease Ontology, DOID_0060247))
LHCGR (Familial Testotoxicosis)
SIX1 (Deafness, Autosomal Dominant 23)
PSAT1 (Phosphoserine Aminotransferase Deficiency; A serine deficiency that has_material_basis_in deficiency of phosphoserine aminotransferase and is characterized by low concentartions of serine and flycine in plasma and cerebrospinal fluid. (Human Disease Ontology, DOID_0050723))
COL9A3 (Epiphyseal dysplasia, multiple, 3)
